aspartate-tRNA ligase activity
Schizosaccharomyces pombe, Gene Ontology annotations

Catalysis of the reaction: ATP + L-aspartate + tRNA(Asp) = AMP + diphosphate + L-aspartyl-tRNA(Asp).

Identifier: GO:0004815
Synonyms: aspartyl-tRNA synthetase activity
Parent terms: is a aminoacyl-tRNA ligase activity
Aspect: molecular function
Evidence codes: IBA biological aspect of ancestor; IEA electronic annotation

Genes annotated directly (2):
- dar2 (aspartate--tRNA (Asp) ligase): enables, IEA; IBA
- drs1 (aspartate--tRNA (Asp) ligase Drs1): enables, IEA; IBA
